Organism: Homo sapiens
Source: Orphanet rare diseases and associated genes

Associated genes (1):
- CYBB (cytochrome b-245 beta chain): disease-causing germline mutation(s), PMID:21278736

Disease: X-linked mendelian susceptibility to mycobacterial diseases
X-linked (XR) Mendelian susceptibility to mycobacterial diseases (MSMD) describes a rare group of immunodeficiencies due to specific mutations in the inhibitor of kappa light polypeptide gene enhancer in B-cells, kinase gamma (IKBKG) or the cytochrome b-245, beta polypeptide (CYBB) genes. They are characterized by mycobacterial infections, occuring in males.
Identifier: ORPHA:319605
Parent terms: is a Mendelian susceptibility to mycobacterial diseases
